Relations of Homo sapiens DKC1 in curated interaction databases, through Pathway Commons

DKC1 interacts with AAMP (BioGRID) [PMID 35271311]; ABCE1 (BioGRID) [PMID 25659154]; ABCF2 (BioGRID) [PMID 26344197]; ABT1 (BioGRID) [PMID 33961781]; ACE2 (BioGRID) [PMID 34709727, 36057605]; ADARB1 (BioGRID) [PMID 33961781]; ANLN (BioGRID) [PMID 31586073]; APEX1 (BioGRID) [PMID 28986522]; ARGLU1 (BioGRID) [PMID 35271311]; ARHGAP1 (BIND) [PMID 10551883, 10799524]; ARHGAP39 (IntAct/BioGRID) [PMID 32203420]; ARHGAP8 (BIND) [PMID 12944407]; ARHGEF6 (BIND) [PMID 15649357]; ARHGEF7 (BIND) [PMID 15649357]; ARIH1 (BioGRID) [PMID 33961781]; ARRB1 (IntAct/BioGRID) [PMID 17620599]; ARRB2 (IntAct/BioGRID) [PMID 17620599]; ATF2 (BIND) [PMID 15546613]; BASP1 (BioGRID) [PMID 35831314]; BCCIP (BioGRID) [PMID 26344197]; BCHE (IntAct/BioGRID) [PMID 28514442, 33961781]; BIRC3 (BioGRID) [PMID 30948266]; BMI1 (IntAct/BioGRID) [PMID 24457600, 34316702]; BNIP2 (BIND) [PMID 10551883, 10799524, 10954711, 15652341]; BRD2 (BioGRID) [PMID 30554943].
DKC1 interacts with BRD4 (BioGRID) [PMID 30554943, 31239290, 32416067]; BRD7 (BioGRID) [PMID 30940648]; BTF3 (BioGRID) [PMID 33644029]; BTRC (BioGRID) [PMID 36199071]; C8orf33 (IntAct/BioGRID) [PMID 30021884]; CAMK1 (IntAct/BioGRID) [PMID 32707033]; CAMKV (IntAct/BioGRID) [PMID 32707033]; CAND1 (IntAct/BioGRID) [PMID 21145461]; CCDC140 (BioGRID) [PMID 33961781]; CDKL2 (IntAct/BioGRID) [PMID 32707033]; CEP63 (IntAct/BioGRID) [PMID 35709258, 35989368]; CHCHD1 (BioGRID) [PMID 32877691]; CHD3 (BioGRID) [PMID 28977666]; CHD4 (BioGRID) [PMID 28977666, 32744500]; CHD8 (IntAct/BioGRID) [PMID 26949739]; CHMP4B (BioGRID) [PMID 31586073]; CHMP4C (BioGRID) [PMID 31586073]; CIAO1 (BioGRID) [PMID 37689310]; CIT (BioGRID) [PMID 31586073]; CLEC4D (BioGRID) [PMID 34709727]; CLEC4E (BioGRID) [PMID 34709727]; CNBP (IntAct/BioGRID) [PMID 28514442, 33961781]; COIL (BioGRID) [PMID 34079125]; COQ2 (IntAct/BioGRID) [PMID 29128334]; COX15 (IntAct/BioGRID) [PMID 29128334].
DKC1 interacts with CREM (BioGRID) [PMID 35227662]; CSNK2A1 (IntAct/BioGRID) [PMID 22113938]; CTBP1 (IntAct) [PMID 31041561]; CTCF (BIND) [PMID 15669143]; CUL3 (IntAct/BioGRID) [PMID 26949739]; CUL7 (BioGRID) [PMID 24711643]; CWF19L2 (BioGRID) [PMID 35271311]; DAXX (BioGRID) [PMID 25416818]; DCAF4 (IntAct/BioGRID) [PMID 26186194, 28514442, 33961781, 37689310]; DCPS (BioGRID) [PMID 29478914]; DDRGK1 (BioGRID) [PMID 32807901]; DDX18 (BioGRID) [PMID 26344197]; DDX21 (IntAct/DIP/BioGRID) [PMID 25470060, 33961781, 35271311]; DDX23 (BioGRID) [PMID 34079125]; DDX24 (BioGRID) [PMID 22939629]; DDX27 (BioGRID) [PMID 26344197]; DDX31 (BioGRID) [PMID 26344197]; DDX56 (BioGRID) [PMID 26344197]; DEF6 (BIND) [PMID 15023524]; DEPDC1B (BioGRID) [PMID 32203420]; DGCR8 (IntAct/BioGRID) [PMID 28514442, 33961781]; DHX15 (BioGRID) [PMID 26344197]; DIMT1 (BioGRID) [PMID 26344197]; DLD (IntAct/BioGRID) [PMID 29128334]; DLST (IntAct/BioGRID) [PMID 29128334].
DKC1 interacts with E2F1 (BIND) [PMID 11799066, 11799067]; E2F2 (BIND) [PMID 11799066]; E2F3 (BIND) [PMID 11799066]; E2F4 (BIND) [PMID 11799066, 11799067, 15525513, 15782160]; E4F1 (IntAct/BioGRID) [PMID 28514442]; ECT2 (BioGRID) [PMID 31586073]; EED (BioGRID) [PMID 24457600, 37689310]; EEF1G (IntAct/BioGRID/HPRD) [PMID 16169070]; EFTUD2 (BioGRID) [PMID 28515276]; EIF2AK2 (IntAct/BioGRID) [PMID 32707033]; EIF3F (IntAct/BioGRID/HPRD) [PMID 16169070]; EIF5B (BioGRID) [PMID 26344197]; ELAVL2 (IntAct/BioGRID) [PMID 28514442, 33961781]; ENDOG (BioGRID) [PMID 26344197]; EP300 (BioGRID) [PMID 33742100]; EPB41L3 (IntAct/BioGRID) [PMID 24366813]; ERG (BioGRID) [PMID 24591637]; ESR1 (IntAct/BioGRID) [PMID 21182205]; FANCD2 (BioGRID) [PMID 31180492]; FAU (BioGRID) [PMID 33961781]; FBL (IntAct/DIP/BioGRID) [PMID 19095616, 25470060, 26344197, 29568061, 34079125]; FBXW11 (BioGRID) [PMID 25515538]; FBXW7 (BioGRID) [PMID 33658012]; FGF13 (BioGRID) [PMID 33961781]; FGF17 (BioGRID) [PMID 33961781].
DKC1 interacts with FGF8 (IntAct/BioGRID) [PMID 28514442]; FGFBP1 (BioGRID) [PMID 33961781]; FMR1 (IntAct/BioGRID) [PMID 26949739]; FTSJ3 (BioGRID) [PMID 26344197]; G3BP1 (BioGRID) [PMID 26777405]; GABARAP (IntAct) [PMID 20562859]; GAR1 (IntAct/BioGRID) [PMID 19179534, 22939629, 24981860, 26186194, 26344197, 26496610 and 4 more]; GLI4 (BioGRID) [PMID 33961781]; GNL2 (BioGRID) [PMID 26344197]; GNL3 (BioGRID) [PMID 26344197]; GPATCH4 (IntAct/BioGRID) [PMID 28514442]; GRAMD4 (BioGRID) [PMID 34841685]; GRHL1 (IntAct) [PMID 35013237]; GRSF1 (BioGRID) [PMID 32877691]; GTPBP4 (BioGRID) [PMID 26344197]; H1-1 (BioGRID) [PMID 26186194, 33961781]; H1-2 (BioGRID) [PMID 33961781]; H1-3 (BioGRID) [PMID 33961781]; H1-4 (IntAct/BioGRID) [PMID 28514442, 33961781]; H1-5 (BioGRID) [PMID 33961781]; H1-6 (IntAct/BioGRID) [PMID 28514442, 33961781]; H2AB2 (BioGRID) [PMID 33961781]; H2AB3 (BioGRID) [PMID 33961781]; H2AC11 (BioGRID) [PMID 33961781]; H2AC13 (BioGRID) [PMID 33961781].
DKC1 interacts with H2AC15 (BioGRID) [PMID 33961781]; H2AC16 (BioGRID) [PMID 33961781]; H2AC17 (BioGRID) [PMID 33961781]; H2AC4 (BioGRID) [PMID 27248496, 33961781]; H2AC8 (BioGRID) [PMID 27248496, 33961781]; H2AX (IntAct/BioGRID) [PMID 28514442]; H2BC3 (BioGRID) [PMID 27248496]; H3-3A (BIND) [PMID 15669143]; H3-3B (BIND) [PMID 15669143]; H4C1 (BioGRID) [PMID 27248496, 30804502]; H4C11 (BioGRID) [PMID 27248496, 30804502]; H4C12 (BioGRID) [PMID 27248496, 30804502]; H4C13 (BioGRID) [PMID 27248496, 30804502]; H4C14 (BioGRID) [PMID 27248496, 30804502]; H4C15 (BioGRID) [PMID 27248496, 30804502]; H4C16 (BioGRID) [PMID 27248496, 30804502]; H4C2 (BioGRID) [PMID 27248496, 30804502]; H4C3 (BioGRID) [PMID 27248496, 30804502]; H4C4 (BioGRID) [PMID 27248496, 30804502]; H4C5 (BioGRID) [PMID 27248496, 30804502]; H4C6 (BioGRID) [PMID 27248496, 30804502]; H4C8 (BioGRID) [PMID 27248496, 30804502]; H4C9 (BioGRID) [PMID 27248496, 30804502]; HAAO (BioGRID) [PMID 33961781]; HABP4 (BioGRID) [PMID 28695742].
DKC1 interacts with HBP1 (BioGRID) [PMID 29911972]; HDAC11 (IntAct/BioGRID) [PMID 23752268]; HDLBP (BioGRID) [PMID 36244648]; HERC2 (BioGRID) [PMID 29511261]; HMBOX1 (IntAct) [PMID 23685356]; HMGN4 (BioGRID) [PMID 33961781]; HNRNPA1 (BioGRID) [PMID 34079125]; HNRNPC (BioGRID) [PMID 33961781]; HNRNPCL2 (BioGRID) [PMID 33961781]; HNRNPD (IntAct/BioGRID) [PMID 26496610]; HSD17B10 (IntAct/BioGRID) [PMID 29128334]; IFI16 (IntAct/BioGRID) [PMID 25665578, 25693804]; IL17B (BioGRID) [PMID 33961781]; JMJD6 (IntAct/BioGRID) [PMID 28514442]; JUN (BIND/IntAct) [PMID 15546613, 25609649]; KIF14 (BioGRID) [PMID 31586073]; KIF20A (BioGRID) [PMID 31586073]; KIF23 (BioGRID) [PMID 31586073]; KNOP1 (IntAct/BioGRID) [PMID 28514442]; KPNA1 (BioGRID) [PMID 33961781]; KRR1 (BioGRID) [PMID 26344197, 33961781]; L1TD1 (IntAct) [PMID 25702638]; LARP4B (BioGRID) [PMID 33961781]; LARP7 (BioGRID) [PMID 26725010]; LIN28A (IntAct/BioGRID) [PMID 24778252, 33961781, 34816099].
DKC1 interacts with LIN28B (BioGRID) [PMID 33961781]; LLPH (BioGRID) [PMID 33961781]; LMNA (BioGRID) [PMID 25948554]; LMNB1 (BioGRID) [PMID 35271311]; LRRK2 (IntAct) [PMID 31046837]; LSM2 (BioGRID) [PMID 22939629]; LYAR (IntAct/BioGRID) [PMID 17353931, 33961781]; LYPLA2 (IntAct/BioGRID/HPRD) [PMID 16169070]; MACROH2A2 (IntAct/BioGRID) [PMID 28514442]; MAFB (BioGRID) [PMID 31822558]; MAGEB2 (BioGRID) [PMID 33961781]; MAK16 (IntAct/BioGRID) [PMID 28514442]; MALAT1 (BioGRID) [PMID 28973437]; MAPK6 (IntAct/BioGRID) [PMID 21900206]; MAPRE1 (BioGRID) [PMID 35271311]; MCM7 (IntAct) [PMID 23764002]; MECOM (BioGRID) [PMID 30462309]; MEN1 (BioGRID) [PMID 35850772]; MNDA (IntAct/BioGRID) [PMID 25665578]; MOV10 (BioGRID) [PMID 22658674]; MPHOSPH10 (BioGRID) [PMID 26344197]; MPP1 (IntAct/BioGRID) [PMID 26496610]; MRPL2 (BioGRID) [PMID 33961781]; MRPL58 (BioGRID) [PMID 32877691]; MRPS34 (BioGRID) [PMID 33961781].
DKC1 interacts with MTDH (IntAct/BioGRID) [PMID 34591612]; MTERF3 (BioGRID) [PMID 32877691]; MYBBP1A (BioGRID) [PMID 33961781]; MYC (BioGRID) [PMID 29467282, 30415952, 35013218, 36424410]; MYCN (BioGRID) [PMID 35013218]; NAA40 (BioGRID) [PMID 33916271]; NAAA (BioGRID) [PMID 33961781]; NAF1 (IntAct/BioGRID) [PMID 16601202, 16618814, 19095616, 19179534, 26186194, 26344197 and 4 more]; NASP (BioGRID) [PMID 26344197]; NEIL1 (BioGRID) [PMID 33961781]; NHP2 (IntAct/BioGRID) [PMID 19095616, 19179534, 22939629, 26344197, 33883742, 33961781 and 2 more]; NIFK (BioGRID) [PMID 26344197, 33961781, 34079125]; NINL (BioGRID) [PMID 28718761]; NLE1 (BioGRID) [PMID 37689310]; NMD3 (BioGRID) [PMID 26344197]; NOC2L (BioGRID) [PMID 26344197]; NOC4L (BioGRID) [PMID 26344197]; NOL12 (IntAct/BioGRID) [PMID 26186194, 28514442]; NOLC1 (IntAct/BioGRID) [PMID 19179534, 26399832]; NOP10 (IntAct/DIP/BioGRID) [PMID 19095616, 19179534, 23474713, 26186194, 28514442, 33883742 and 2 more]; NOP2 (BioGRID) [PMID 26344197]; NOP53 (IntAct/BioGRID) [PMID 28514442, 33961781]; NOP56 (BioGRID) [PMID 26344197, 34079125]; NOP58 (DIP/BioGRID) [PMID 22939629, 25470060, 26344197]; NPM1 (BioGRID) [PMID 33961781].
DKC1 interacts with NR2C2 (BioGRID) [PMID 30463901]; NR4A1 (BioGRID) [PMID 33087562]; NTRK1 (BioGRID) [PMID 25921289]; NUAK1 (IntAct/BioGRID) [PMID 32707033]; NUP43 (BioGRID) [PMID 37689310]; NUPR1 (BioGRID) [PMID 32780723]; NXF1 (BioGRID) [PMID 22658674]; OBSL1 (BioGRID) [PMID 24711643, 31343991]; PABPC5 (BioGRID) [PMID 33961781]; PAIP2B (BioGRID) [PMID 33961781]; PAK1 (BIND) [PMID 12944407, 15864311]; PARK7 (IntAct/BioGRID) [PMID 29128334]; PARP1 (BioGRID) [PMID 34079125]; PAXIP1 (BioGRID) [PMID 22990118]; PDGFB (IntAct/BioGRID) [PMID 28514442, 33961781]; PES1 (BioGRID) [PMID 25825154]; PIM3 (IntAct/BioGRID) [PMID 32707033]; PNMA8A (BioGRID) [PMID 33961781]; POLR1C (BioGRID) [PMID 22939629]; POLR1E (BioGRID) [PMID 34079125]; POLR1G (BioGRID) [PMID 34079125]; POLR2A (BIND) [PMID 15899964]; PPAN (IntAct/BioGRID) [PMID 28514442]; PRC1 (BioGRID) [PMID 31586073]; PRKN (BioGRID) [PMID 35256949, 35509820].
DKC1 interacts with PRKRA (BioGRID) [PMID 33961781]; PRMT1 (BioGRID) [PMID 34728620]; PRR11 (IntAct/BioGRID) [PMID 26186194, 28514442]; PRR3 (BioGRID) [PMID 33961781]; PTGES3 (BioGRID) [PMID 22939629, 35831314]; PUM3 (IntAct/BioGRID) [PMID 26344197, 28514442]; PURG (BioGRID) [PMID 33961781]; RAB27A (IntAct/BioGRID) [PMID 30833792]; RAF1 (BioGRID) [PMID 36244648]; RARA (BioGRID) [PMID 33961781]; RASA2 (BioGRID) [PMID 33961781]; RBBP5 (BioGRID) [PMID 37689310]; RBL1 (BIND) [PMID 11799066]; RBL2 (BIND) [PMID 11799066, 15525513]; RBM17 (BioGRID) [PMID 35271311]; RBM28 (BioGRID) [PMID 22939629]; RBM34 (IntAct/BioGRID) [PMID 28514442, 33961781]; RBM4 (IntAct/BioGRID) [PMID 28514442]; RBM4B (BioGRID) [PMID 33961781]; RBMS2 (BioGRID) [PMID 33961781]; RC3H1 (BioGRID) [PMID 30209976]; RC3H2 (BioGRID) [PMID 30209976]; RECQL4 (BioGRID) [PMID 29229926]; REXO4 (BioGRID) [PMID 33961781]; RIOK1 (BioGRID) [PMID 21081503].
DKC1 interacts with RNF151 (BioGRID) [PMID 33961781]; RNF2 (BioGRID) [PMID 24457600]; RPF2 (BioGRID) [PMID 26344197]; RPL10 (BioGRID) [PMID 33961781]; RPL11 (BioGRID) [PMID 33961781]; RPL13 (BioGRID) [PMID 33961781]; RPL13A (BioGRID) [PMID 33961781]; RPL14 (IntAct/BioGRID) [PMID 26186194, 28514442, 33961781]; RPL15 (BioGRID) [PMID 33961781]; RPL17 (BioGRID) [PMID 33961781]; RPL18 (IntAct/BioGRID) [PMID 28514442, 33961781]; RPL18A (IntAct/BioGRID) [PMID 28514442]; RPL19 (BioGRID) [PMID 33961781]; RPL23A (BioGRID) [PMID 33961781]; RPL23AP32 (BioGRID) [PMID 33961781]; RPL26 (BioGRID) [PMID 33961781]; RPL28 (IntAct/BioGRID) [PMID 28514442, 33961781]; RPL3 (BioGRID) [PMID 33961781]; RPL30 (IntAct/BioGRID) [PMID 28514442]; RPL31 (BioGRID) [PMID 33961781, 34079125]; RPL35 (BioGRID) [PMID 33961781]; RPL36 (BioGRID) [PMID 33961781]; RPL37A (IntAct/BioGRID) [PMID 28514442]; RPL4 (BioGRID) [PMID 33961781]; RPL5 (BioGRID) [PMID 35271311].
DKC1 interacts with RPL7 (IntAct/BioGRID) [PMID 28514442]; RPL7A (BioGRID) [PMID 33961781]; RPL8 (BioGRID) [PMID 26186194, 33961781]; RPLP0 (BioGRID) [PMID 33961781]; RPLP0P6 (BioGRID) [PMID 22939629]; RPS10 (BioGRID) [PMID 33961781]; RPS16 (BioGRID) [PMID 33961781]; RPS19 (BioGRID) [PMID 33961781]; RPS2 (BioGRID) [PMID 33961781]; RPS24 (BioGRID) [PMID 34079125]; RPS4X (BioGRID) [PMID 26344197]; RPS6 (BioGRID) [PMID 33961781, 34079125]; RPS8 (IntAct/BioGRID) [PMID 26186194, 28514442, 33961781]; RPS9 (BioGRID) [PMID 33961781]; RPSA (IntAct/BioGRID) [PMID 22939629, 28514442, 33961781]; RPSA2 (BioGRID) [PMID 33961781]; RRP1B (IntAct) [PMID 20926688]; RRP8 (IntAct/BioGRID) [PMID 28514442]; RRS1 (IntAct/BioGRID) [PMID 28514442]; RSL1D1 (BioGRID) [PMID 33961781]; RSRC1 (BioGRID) [PMID 35271311]; RUVBL1 (IntAct/BioGRID/HPRD) [PMID 18358808, 19179534, 26186194, 28514442, 28561026, 33961781]; RUVBL2 (IntAct/BioGRID) [PMID 18358808, 19179534, 26186194, 28514442, 28561026, 33961781 and 1 more]; SCARB2 (IntAct/BioGRID) [PMID 30833792]; SERBP1 (BioGRID) [PMID 28695742].
DKC1 interacts with SFN (BioGRID) [PMID 17361185]; SHMT2 (BioGRID) [PMID 22658674]; SHQ1 (IntAct/BioGRID) [PMID 22085966, 25553844, 26186194, 28514442, 29178645, 33961781]; SIRT6 (BioGRID) [PMID 34244565]; SLFN11 (BioGRID) [PMID 33536335]; SLIRP (BioGRID) [PMID 32877691]; SMG6 (BioGRID) [PMID 35831314]; SMURF1 (BioGRID) [PMID 34662580]; SNRNP40 (BioGRID) [PMID 37689310]; SNRNP70 (IntAct/BioGRID) [PMID 28514442, 29802200, 33961781]; SNRPC (BioGRID) [PMID 33961781]; SNU13 (BioGRID) [PMID 26344197]; SOAT1 (IntAct/BioGRID) [PMID 29128334]; SPOUT1 (BioGRID) [PMID 26472758]; SRP14 (BioGRID) [PMID 22939629, 33961781]; SRP9 (BioGRID) [PMID 35271311]; SRPK1 (IntAct/BioGRID) [PMID 32707033]; SRPK2 (IntAct/BioGRID) [PMID 32707033]; SRPK3 (IntAct/BioGRID) [PMID 32707033]; SRSF1 (BioGRID) [PMID 33961781]; SRSF10 (BioGRID) [PMID 34316707]; SRSF3 (BioGRID) [PMID 33961781]; SRSF4 (BioGRID) [PMID 33961781]; SRSF5 (BioGRID) [PMID 33961781]; SRSF6 (BioGRID) [PMID 33961781, 35271311].
DKC1 interacts with SRSF7 (BioGRID) [PMID 33961781]; SSR1 (IntAct/BioGRID/HPRD) [PMID 16169070]; SSRP1 (BioGRID) [PMID 35271311]; STAU1 (IntAct/BioGRID) [PMID 28514442, 30948266, 36232890]; STIP1 (BioGRID) [PMID 33239621]; SUB1 (BioGRID) [PMID 35271311]; SUPT16H (BioGRID) [PMID 35271311]; SUZ12 (BioGRID) [PMID 24457600]; SYNCRIP (IntAct/BioGRID) [PMID 26496610]; TAF1 (BIND) [PMID 15899964]; TAF6 (BioGRID) [PMID 35831314]; TBCK (IntAct/BioGRID) [PMID 32707033]; TBL3 (BioGRID) [PMID 26344197]; TBXAS1 (IntAct/BioGRID) [PMID 30021884]; TCOF1 (BioGRID) [PMID 26399832]; TERC (IntAct/BioGRID) [PMID 18082603, 19179534, 22085966]; TERF2 (BioGRID) [PMID 20811636]; TERT (IntAct/DIP/BioGRID) [PMID 18358808, 19179534, 23474713, 33883742]; TOMM70 (IntAct) [PMID 36217030]; TOP3B (BioGRID) [PMID 34709727]; TRIM11 (BioGRID) [PMID 34767673]; TRIM67 (BioGRID) [PMID 36215168]; U2AF2 (IntAct/BioGRID) [PMID 28514442]; U2SURP (BioGRID) [PMID 35271311]; UBR5 (BioGRID) [PMID 31365120].
DKC1 interacts with UQCRC2 (BioGRID) [PMID 26344197]; USP11 (BioGRID) [PMID 36490346]; USP36 (BioGRID) [PMID 33852194]; UTP14A (BioGRID) [PMID 26344197]; UTP23 (BioGRID) [PMID 33961781]; VDAC1 (IntAct/BioGRID) [PMID 29128334]; WAS (BIND) [PMID 15735674]; WDR36 (BioGRID) [PMID 26344197]; WDR46 (BioGRID) [PMID 28514442, 33961781]; WDR48 (IntAct/BioGRID) [PMID 19615732]; WDR5 (BioGRID) [PMID 33022573]; WRAP53 (IntAct/BioGRID) [PMID 19179534, 25416818, 25467444, 26496610, 33883742, 33961781 and 1 more]; WWOX (BioGRID) [PMID 24550385]; XPC (IntAct) [PMID 34591642]; XPO1 (BioGRID) [PMID 26673895]; YBX1 (BioGRID) [PMID 33961781]; YBX2 (BioGRID) [PMID 33961781]; ZBTB2 (BioGRID) [PMID 33301849]; ZBTB47 (BioGRID) [PMID 33961781]; ZBTB48 (IntAct/BioGRID) [PMID 28514442]; ZC3H10 (BioGRID) [PMID 33961781]; ZC3H18 (BioGRID) [PMID 29298432]; ZC3H3 (IntAct/BioGRID) [PMID 26186194, 28514442, 33961781]; ZC3HAV1 (IntAct/BioGRID) [PMID 28514442, 33961781]; ZCRB1 (IntAct/BioGRID) [PMID 28514442, 33961781].
DKC1 interacts with ZFP62 (IntAct/BioGRID) [PMID 30021884]; ZNF2 (IntAct/BioGRID) [PMID 28514442]; ZNF330 (BioGRID) [PMID 34079125]; ZNF346 (BioGRID) [PMID 33961781]; ZNF48 (BioGRID) [PMID 33961781]; ZNF71 (IntAct/BioGRID) [PMID 28514442, 33961781]; ZNHIT2 (BioGRID) [PMID 28561026]; ZRANB1 (BioGRID) [PMID 35944360].
DKC1 is in a complex with GAR1 (IntAct/CORUM) [PMID 14681455, 18082603, 19179534, 20351177, 26400640, 26581521 and 4 more]; NHP2 (IntAct/CORUM) [PMID 14681455, 18082603, 19179534, 20351177, 26400640, 26581521 and 4 more]; NOP10 (IntAct/CORUM) [PMID 14681455, 18082603, 19179534, 20351177, 26400640, 26581521 and 4 more]; SMG6 (CORUM) [PMID 19179534]; TERT (IntAct/CORUM) [PMID 14681455, 18082603, 19179534, 20351177, 26400640, 26581521 and 4 more]; WRAP53 (IntAct/CORUM) [PMID 14681455, 18082603, 19179534, 20351177, 26400640, 26581521 and 4 more].